Organism: Homo sapiens
Source: miEAA, GO Annotations mature

microRNAs (1):
hsa-miR-181a-5p

microRNA set: regulation of fat cell differentiation (GO:0045598)
